ZNF570 (zinc finger protein 570)
Homo sapiens, ChEA3 tissue library, brain

Content: genes co-expressed with the factor in samples of this tissue

Co-expressed genes (300):
LDHAL6CP, RP11-359P18.5, BOD1P2, LCOR, WTAP, HTN1, NXNL2, TECRL, AF228730.13, ACSM2A, AKR1B15, C6orf62, ACTR3BP3, ARF6, RP11-749H20.3, SRSF6, ZNF286A, RDH16, AP002962.1, KMT2C, KIR3DX1, DPYSL2, STMN1, CTD-2530H12.5, PTGR2,
FBXW4P1, MAP1B, ALPK1, PARP15, EFCAB3, NHSL1, CSNK1A1, SPATA6L, EYS, IQCF3, POTEC, ACSM2B, MTPAP, ZC3H11D, REXO1L1P, ARID4A, RP11-153M7.3, LCTL, MOSPD2, MCOLN3, RP11-526A4.1, EPPIN, C1orf56, BIN2P1, MDM4,
GALR1, SNRPGP10, CFAP69, TMEM33, CAPZA1, CYSLTR1, SOX11, PPP1CB, LCLAT1, RP11-307A17.2, ATRX, TCF23, VNN3P, HTRA4, CTD-2554C21.2, GSTA8P, MIER1, RP11-113D6.10, CTCFL, TMEM67, APOL4, RP1-76C18.1, CPN2, THUMPD1, USP3,
TRAPPC3L, GSG1, CCL28, MAPK1IP1L, MCOLN2, SYT14, CNOT9, HTN3, EIF4E, PTEN, SLFN12L, GADL1, PPIP5K2, ARHGAP15, MORF4L1, DYNAP, TEX9, SOX4, ASB3, GGT6, RHOJ, SLC9A4, HELB, AMD1P4, C4orf36,
SRSF3, GK2, NIBAN3, GTSF1, PAFAH1B2, RANBP17, IFT81, LINC02898, NFIA, TIGD1, IYD, STRN3, F2RL3, KLRD1, ARID2, BSND, ETNK1, FCRL2, AL365202.1, MRPL42, UGT2A1, CHP1, KCNMB1, OLA1P3, TOB1,
ATP5PBP1, RO60, SFT2D2, PKD1L2, ZKSCAN3, G6PC1, ASB4, LSM5, RP11-515E23.1, TPH2, ASTN2, COLEC11, TRA2A, CCDC122, MCTP2, NUDT19, RP11-490K7.4, PATE4, PCDHA4, TCAF2, IL2RA, PHIP, TMEM154, ALG10B, BAZ2B,
ZNF286B, RP11-455G16.1, CNEP1R1, MARCHF6, LSM12, POGLUT1, TMEM236, TSC22D2, GFI1B, RP5-1000K24.2, FBXO48, EPGN, CA5B, KLHL28, MLLT3, PTPN7, IAH1, CNOT2, RNF125, OPHN1, TNFRSF9, PTBP2, TOR1AIP2, CACUL1, IKZF3,
PDE6A, FAM76A, C18orf54, RP11-484L7.2, RIN2, ADH4, RP11-568K15.1, CREB1, HCAR1, DENND1B, RP11-386I23.1, ZNF814, ZNF284, KCNE4, ANKRD10, RP4-635E18.9, EIF4EP1, DELEC1, PTGIR, VSIG10, SREK1, ADNP, PLIN5, CLLU1, TNRC6B,
SACK1F, TMEM182, TEX35, RP11-597G23.1, KCNE1, PRRG4, TRDMT1, SLC30A2, MARCKS, FAM151B, RBBP6, AC008565.1, CALM2, GRM6, CHMP1B2P, SLC25A45, TLK1, WEE1, CATSPERB, PGBD2, B3GALT1, ODR4, INTU, INSL6, CEP162,
NBPF14, GSDMA, SERPINA10, ZNF829, CIROZ, TCF4, OR8S1, HERC2P8, CHD9, SLIRP-OT1, NFIB, UGT1A1, ZNF644, HERC2P5, EFHC1, BCLAF1, RP11-286N22.8, CYB5R5, USHBP1, CASP14, SEC14L6, TMEM41B, LRRC49, MMS22L, RP11-460G11.2,
TFPI, TMPRSS11B, ERO1A, SKIL, ABCC9, RGPD5, TANK, TAF1B, LYL1, NPAP1, SOX6, FMO5, RNF217, SLC5A1, POU5F2, FCRL5, SHISAL2A, C4BPB, FOXL2NB, CXADR, SLC22A25, GCSAML, C16orf54, NANOG, DCLRE1C,
ATP8B3, SCART1, AC008072.1, ACTG1P9, THOC2, UGT1A7, RARS2, UBE4A, DAAM1, NOX5, CTD-2311M21.2, OR7D2, SCIN, ORC4, LPAL2, WDPCP, IL12RB1, OR4A14P, SUGT1, C3orf70, SLCO4C1, TOGARAM2, SIGLEC10, MYOM3, SLC35F1
